Organism: Homo sapiens
Source: Harmonizome dataset TISSUES Text-mining Tissue Protein Expression Evidence Scores
Set type: tissue
Association: protein-tissue associations from automated text-mining of biomedical literature
Measurement: association by text-mining

Genes (260):
CSN3, TRPC1, MYLK, EDN1, KCNMA1, TRPC6, KCNA5, GUCY2C, VCAN, NPR1, NFATC3, KCNA2, RYR1, BMPR2, PDGFB, TRPV4, KNG1, CALD1, NOTCH3, PPP1R14A, TRPC4, FN1, PDGFA, BGN, KCNAB1,
DCN, INS, EDNRA, NOTCH4, DNAH8, FGF2, MYL12A, TGFB1, CLCN3, ACE, ELN, KCNAB3, CALM3, CALM2, CALM1, KCNJ2, CSRP1, STIM1, SPP1, LIPA, TAGLN, AKT1, CHCHD2, TRPC3, MYOCD,
RYR3, PDE1C, FGF1, APOB, FBXO9, IGF1, PPP1R12A, CAT, PTGIR, NOX1, NPPA, NOX4, KCNA4, NUP54, EDN3, CYP2J2, NOS3, SLC7A13, HAPLN3, GUCY1A2, GUCY1B2, SLC8A1, DAPK3, SLC6A4, TRPV2,
NFAT5, RGS5, FOS, MEOX2, KCNA6, TPM1, KCNA1, ACSL4, PLA2G1B, CAV1, TRPM4, TRPV3, ADAMTSL2, F3, SOD2, MIR190A, CCNL1, SRF, ANO1, MGAM, KCNAB2, PALD1, KCNJ8, SMTN, COX4I2,
PCNA, APOE, MMP2, TPH1, CASR, TRPM8, GJA5, MYH11, ADCY2, LRRC26, ACTG1, HIF1A, GUCY2F, KCNA7, TOPORS, BMP4, TAC1, ACTB, PPBP, ASIC1, CAV3, TRPC5, KCNC4, JUN, TRPM7,
RBPJ, CYP20A1, SDC4, DECR1, TPCN2, CDKN1B, NPR3, MMP9, CCND1, GUCY1A1, KALRN, CACNA1G, ORAI1, AGER, PLA2G2A, MYLK3, TRPM3, LOX, CACNA1H, STAT3, ILK, CALCA, SERPINA12, RBP1, S100A4,
IL1B, CLCA4, REN, PDE1A, GUCY1B1, P2RY2, NPY, MAPK3, ODC1, PLAT, SLC25A16, NPPC, ASB2, ITPR1, CD44, CLCA2, ABR, PURB, VCAM1, HAS2, NT5E, BEST3, SRC, HMGCR, GLB1,
SERP1, TNC, SPEG, ATP2B4, MMP1, LSM1, SERPINE1, ACP2, RYR2, PHF13, PLGLB1, TNF, PXN, GJA1, GRK2, ALB, ANXA8, FOSL1, CCN2, VEGFA, EDN2, CLCA1, PLG, CYBA, BBS9,
CRIP1, LPA, NQO2, F2R, TIMP1, CCL2, AKAP13, TPSG1, TRPV1, INSC, SACS, CREB1, MAP4, PPP1R1A, NOTCH1, SMPD1, TPCN1, VCL, UQCRFS1, PLA2G4A, AVP, ABCC8, FOSB, CTSD, CKLF,
PTGS2, ANXA7, KCNJ11, G0S2, NASP, PGF, NPR2, ITPR3, SMPD2, PDE1B, SDC1, ADAM33, ROCK1P1, MAP1LC3B, RPL22, PPARG, RAC2, PLN, HRC, ATIC, ATP11A, KCNB2, RND1, ICAM1, KCNC1,
CDK2, ADM, JAG1, STIM2, SOD3, F8, SERPIND1, NOXA1, KAT2B, TP53

Set: arterial smooth muscle
